Cutaneous Lymphoma
Homo sapiens, Harmonizome dataset DisGeNET Gene-Disease Associations

Link: https://www.disgenet.org/browser/0/1/0/C1276146
Set type: disease
Association: gene-disease associations curated from genetic association studies
Measurement: genetic association by data aggregation from genome-wide association and other genetic association studies

Genes (35):
ACVRL1 ALK BCL2 BCL6 CASP1 CCND1 CD19 CD22 CD274 CD44 CTNNB1 ERBB3 HLA-G HOXC6 ICAM3 IFNA1 IFNA13 IFNG IL10 IL2 JAK1 JUNB MALT1 NCAM1 NFKB2
PDCD1 RHOJ SLPI STAT1 TARP TNFRSF8 TOX TP53 TRG TSC22D3
